# ITM2A

Organism: Homo sapiens
Source: miEAA, miRTarBase mature

microRNAs (15):
- hsa-miR-1244
- hsa-miR-205-3p
- hsa-miR-26b-5p
- hsa-miR-3613-3p
- hsa-miR-3671
- hsa-miR-3942-5p
- hsa-miR-411-5p
- hsa-miR-4703-5p
- hsa-miR-496
- hsa-miR-526b-5p
- hsa-miR-5700
- hsa-miR-607
- hsa-miR-6076
- hsa-miR-6797-3p
- hsa-miR-6869-5p
